# PMC10031116__F5

Organism: Homo sapiens
Source: Harmonizome dataset PFOCR Pathway Figure Associations 2024
Set type: pathway
Association: protein-pathway associations extracted from figures in published literature
Measurement: association by literature curation

Extracellular matrix stiffness—The central cue for skin fibrosis (Pathway Figure Optical Character Recognition, )

Genes (14):
- SRC (SRC proto-oncogene, non-receptor tyrosine kinase)
- TRAF4 (TNF receptor associated factor 4)
- TGFBR2 (transforming growth factor beta receptor 2)
- TGFBR1 (transforming growth factor beta receptor 1)
- PARVA (parvin alpha)
- LATS2 (large tumor suppressor kinase 2)
- MTOR (mechanistic target of rapamycin kinase)
- RHO (rhodopsin)
- ILK (integrin linked kinase)
- TGFBR3 (transforming growth factor beta receptor 3)
- SPSB1 (splA/ryanodine receptor domain and SOCS box containing 1)
- GRB2 (growth factor receptor bound protein 2)
- UNK (unk zinc finger)
- LATS1 (large tumor suppressor kinase 1)

Study: PMC10031116
Link: https://pfocr.wikipathways.org/figures/PMC10031116__F5.html
